NCIH1048 LUNG TenPx07
Homo sapiens, Enrichr library CCLE Proteomics 2020

Set type: proteins with high abundance in a cell line or tissue by mass spectrometry
Resource: https://portals.broadinstitute.org/ccle

Genes (298):
AASS, ABCB5, ACADSB, ADH1C, ADH5, ADNP2, AIRIM, ALKBH2, ALOX5, ALPK2, ANKRD24, ANP32E, ANXA1, APAF1, APEX2, ARID2, AS3MT, ASPM, ASRGL1, ATAT1, AURKB, B4GALNT1, BARD1, BAZ1B, BEND5,
BOLA1, BUD23, BUD31, C12orf57, C18orf32, C6orf141, CACYBP, CALHM5, CAND1, CAPN13, CASP3, CBS, CBX2, CBX6, CCDC106, CCNB2, CCT4, CDC73, CDX1, CENPE, CENPF, CEP131, CEP135, CEP78, CHAF1B,
CHRNE, CHST14, CLK2, COA8, COL15A1, COL2A1, COL6A5, COMMD2, COPG2, CRB3, CRLF1, CRYM, CTDSPL2, CUEDC2, CYRIA, DCLK2, DDX5, DDX59, DENND6A, DHX30, DHX36, DHX40, DLX2, DNMT3A, DPYSL3,
DPYSL5, ENO2, ESPL1, ESRRA, FAM111A, FAM184B, FAM186A, FAM241B, FANCD2, FANCI, FBN3, FBXO9, FEN1, FLRT2, FRG1, FXR2, G3BP2, GAL3ST2, GAMT, GPATCH3, GPM6A, GPX4, GRB14, GSTA4, GSTCD,
GSTT2, GTF2I, GUCY1A1, H1-6, H2AC21, HAUS1, HAUS3, HAUS4, HDAC8, HELLS, HERC2, HMGN3, HPF1, HPX, IGSF9, IL17RD, INPP5E, IPO9, IRAG2, ISOC1, JADE3, KCTD1, KCTD15, KDM4D, KDR,
KHK, KIF1A, KIF20A, KIT, KLHL12, LARGE2, LIF, LMOD1, LRFN3, LRRC31, LRRN1, LSM11, MAD2L2, MAN1C1, MANEA, MANEAL, MAP1LC3A, MAP2, MAP3K21, MAP4K5, MARCHF7, MAT1A, MATK, MCRS1, MEA1,
MED30, MEX3C, MGAT4A, MIER3, MON1A, MORF4L1, MUC6, MYL11, N4BP2, NCAPD2, NCAPG, NEDD1, NEDD4L, NFATC1, NHLRC2, NOG, NOMO1, NOVA2, NPHP3, NSD1, NT5C3B, NT5DC2, NUF2, ORC2, OSBPL11,
PAFAH1B3, PAK6, PARP1, PATZ1, PCBP3, PCDH18, PCDHB2, PDCD2, PDS5A, PGRMC1, PHIP, PITX2, PLA2G4A, PLEKHJ1, PLSCR3, PMP2, PMVK, POC1A, POC5, POGK, POGZ, POLE, POLR2M, POU2F1, PPM1D,
PPP1R3F, PPP2R2D, PRC1, PRIMPOL, PRKCZ, PROX1, PRR11, PRTFDC1, PTPN21, RABGGTA, RAD9A, RAN, RASSF2, RBSN, RCOR3, RFC2, RFC5, RFX2, RNF138, RNF5, RO60, ROMO1, RPRD1A, RPUSD1, SACK1E,
SDK2, SELENOH, SEPSECS, SI, SIMC1, SLC22A17, SLC22A23, SLC25A4, SLC35E2B, SMARCA4, SMARCA5, SMARCAD1, SMARCB1, SMC2, SMC4, SMUG1, SMURF1, SMYD2, SMYD3, SNX13, SOS1, SOSTDC1, SRP14, SRP9, SUZ12,
SV2A, TADA2B, TAF9B, TATDN3, TBCE, TBX1, TCF7, TCHH, TDG, THSD1, TIMELESS, TIMM8B, TIPIN, TMEM39B, TMEM9, TMX3, TNNT2, TOR3A, TPGS1, TRAPPC6B, TRIM24, TRIM6-TRIM34, TRIP4, TTC21B, TTC9,
TUBB2B, UBE2Q1, UBE2T, UCK1, USP22, VAV1, WDR35, WDSUB1, XXYLT1, YTHDC1, ZBED4, ZBTB20, ZC3H11A, ZNF121, ZNF219, ZNF280D, ZNF331, ZNF394, ZNF428, ZNF516, ZNF606, ZNF618, ZNF70
